dendritic spine
Homo sapiens, Harmonizome dataset COMPARTMENTS Curated Protein Localization Evidence Scores

Protrusion from a dendrite. Spines are specialised subcellular compartments involved in the synaptic transmission. They are linked to the dendritic shaft by a restriction. Because of their bulb shape, they function as a biochemical and an electrical compartment. Spine remodeling is though to be involved in synaptic plasticity. (Gene Ontology, GO_0043197)

Set type: cellular component
Association: protein-cellular component associations by integrating evidence from manual literature curation
Measurement: association by literature curation

Genes (133):
ATP1A3 SRGAP2 SRGAP3 MPDZ DNM2 APP CABP1 SPOCK1 PPP1CA HOMER2 FRMPD4 DTNBP1 NCS1 CACNA1C NLGN4X ANKS1B KCND2 ACTN2 SYNPO NEURL1 GRIN1 NR1D1 RGS14 CDK5 CACNG8
CACNG5 PDLIM5 DLG4 ARFGEF2 PTPRO GPER1 SEMA4C NETO1 TENM2 SHISA9 DNM3 SYNDIG1 GRIA1 MAGI2 SRCIN1 NSMF CHRNA3 SIPA1L1 CNIH2 CDK5R1 STRN CPEB4 CRIPT AXIN1 GRM5
GRM1 AXIN2 PRKAR2B SHANK2 PTK2B MTMR2 LRP4 GRID2 SHANK1 KCNN2 GIPC1 SOS1 ITPR1 PPP1CC ASIC2 LAMA2 IFNGR1 YWHAZ FBXO2 PPP1CB LZTS1 PLCB4 ADD1 NTRK2 SEZ6
PPP1R9A PTEN FYN NETO2 HOMER3 MIB1 ALS2 KCNJ2 MYH10 MYD88 PTCH1 P2RX2 P2RX4 P2RX6 SHARPIN ITGA8 DAB1 DRD4 DRD2 PALM ADORA1 P2RX3 FBXO45 LPAR1 ADAM10
ACTN1 KLHL17 FMR1 LYN LRRC4 EPHA4 LRP8 CHRNA7 RGS10 PALMD GRIK2 GRIK5 CAMK2N1 RAB8A OPHN1 GRM3 MYL7 ATP1A2 GRIN2C DBNL ARRB1 ARRB2 CHRFAM7A CANX RAB8B
ACTB CHRM1 CTNND1 GSK3B ITPKA SLC8A3 DLG1 EPS8
